positive regulation of cell growth (GO:0030307)
Drosophila melanogaster, FlyEnrichr library GO Biological Process GeneRIF Predicted zscore

Set type: genes predicted for the term from their co-expression with genes already linked to it

Genes (33):
18w CBP Cbp80 chm Chro ci CtBP Dcp-1 Delta Dlish dlp ec ed exd fj fz ihog Inx2 Inx3 jing l(2)gl N PlexB pzg rump
sdk shg sinu Tollo trn Utx wg Wnt5
